ZNF547 (Homo sapiens): relations recorded in MSigDB transcription factor motif sets

ZNF547 has its expression controlled by CEBPG; FOXM1; PPARA; SREBF1; YY1.